negative regulation of macrophage proliferation
Rattus norvegicus, Gene Ontology annotations

Any process that stops, prevents, or reduces the frequency, rate or extent of macrophage proliferation.

Identifier: GO:0120042
Parent terms: is a negative regulation of leukocyte proliferation; is a regulation of macrophage proliferation
Regulates: negatively regulates macrophage proliferation
Aspect: biological process
Evidence codes: ISO sequence orthology

Genes annotated directly (1):
- Il33 (interleukin 33): acts upstream of or within, ISO
